KNI-10006
Homo sapiens, Probes & Drugs

Targets (4):
- CTSD (cathepsin D): biochemical pActivity 8.7
- PMI: biochemical pActivity 6.55
- PMII: biochemical pActivity 9.3
- PMIII: biochemical pActivity 6.16
